male courtship behavior, veined wing extension
Drosophila melanogaster, Gene Ontology annotations

The process during courtship where the male insect extends his wings. An example of this process is found in Drosophila melanogaster.

Identifier: GO:0048065
Synonyms: male courtship behaviour, veined wing extension
Parent terms: is a male courtship behavior
Child terms with annotated genes: male courtship behavior, veined wing vibration (16)
Aspect: biological process
Evidence codes: IMP mutant phenotype

Genes annotated directly (3):
- Nlg2 (Neuroligin 2): involved in, IMP PMID:23792025
- fru (fruitless): involved in, IMP PMID:15959468
- y (yellow): involved in, IMP PMID:12605459

Further genes annotated to more specific terms (14):
5-HT7, ato, btv, cac, dsx, fipi, FoxP, mle, nonA, para, per, slo, tilB, tipE
